Set: Pyrenoid
Species: Homo sapiens
Database: Harmonizome dataset COMPARTMENTS Text-mining Protein Localization Evidence Scores 2025
Link: http://amigo.geneontology.org/amigo/term/GO:1990732
Set type: cellular component
Association: protein-cellular component associations from automated text-mining of biomedical literature
Measurement: association by text-mining

Genes (354):
CA3, SLC4A7, OR1L1, BFSP2, GLIS3, HSPA6, BCAT1, NIT2, DDX4, CA7, CA14, PCDHGA5, FDX1, CA8, CA2, AFDN, GLYCTK, CA1, RPIA, CA5A, PCDHB16, CA4, MORF4L1, PCDHB11, CYP21A2,
APEX2, CA6, SLC25A1, BST2, TSPO, CA5B, KHDRBS1, CA13, HSPD1, CYP1A2, FBF1, DRC3, ETDB, KRIT1, DDX1, NUF2, PPP3R2, FUS, PCNX4, JMJD7, SRP54, LOC102724560, ZNF606-AS1, RPL37, LINS1,
FDFT1, HSPA4, SLC6A8, HSP90AA1, TNRC6B, HSP90AB1, NIT1, TIAL1, CA12, G3BP1, GALE, MUSK, CPM, YME1L1, GBE1, PSMD5, CREG1, GABARAPL2, TTF2, UGP2, GABARAPL1, RHOT1, HDDC2, RCC1L, PFAS,
TVP23B, NUCB1, MAT2A, NPHS1, IFT46, PPME1, PABPC1, DCP2, ALG10B, MGAM2, CIAO3, SPOP, TIA1, ABHD13, ALDH18A1, RBM4, ALG11, ZNF77, NCK1, MATN1, GAPDH, COPG2, KRT76, TYRP1, CA9,
SSUH2, MYOZ1, MXRA8, EDC3, MECR, CIAO1, FDPS, FLYWCH1, CAPSL, SASS6, SLC50A1, MYBL1, TBATA, FAM107B, SLC38A1, PNMA2, PRMT9, GGPS1, PGK1, POGK, DGAT1, CLPP, TPI1, NAB1, EHF,
SLC35A3, SLC35H1, MND1, ATAT1, FBXO31, DGAT2, TMEM102, PKM, MYB, LINC02610, H6PD, REEP5, NUP98, PTGS1, AUH, TMEM14A, GZMM, COPS6, HIPK3, DYNLT1, ATXN2, UTP23, DYRK3, SAE1, FA2H,
TXN2, RPS15A, OPN1MW3, NUTF2, TUBA3E, RPL3, TUBAL3, POLR2B, CYP24A1, PON1, TNPO1, PGK2, LCTL, CDS2, MTPN, AP3M1, MATK, TSLIG3B, FGG, CCT6A, CFAP100, LRP5, UBL4A, AMY2A, AP1S2,
TSLIG3A, NLE1, CALM3, METTL9, DNM1L, SMG7, MRPL38, BIN2, TTLL9, VMP1, TUBA3D, NUP205, DUS2, TUBA8, POLR2A, CTDSPL, ABO, MLLT1, TM9SF1, RCC1, DPH2, H2AC20, LDHD, SFMBT1, H2AC19,
VCP, FTH1, SP100, RPS2, PLPP2, KIF20B, TBP, MYOZ3, NNAT, FLNC, SAMM50, BEST3, DCAF13, IFT52, BLNK, DIMT1, NAA15, ACSL1, AP4S1, H2BC21, SPINK1, UBR7, CALU, BCO1, TUBA1C,
RPSA, TBL1X, ZNF346, MARS1, MUCL1, DEF6, WASL, ZFYVE1, DRG2, PPIL1, RTCB, FGB, ZRANB3, DAXX, SHMT1, BEST2, TUBA1B, FBP1, PHF2, PNPLA5, TXNL4A, HSPE1, TARDBP, FAM170A, GOT1L1,
FGA, RAB40AL, RIMS4, SLC26A2, MSH5, RPL30, RPS11, LNX2, HSPB6, TMEM14C, AGO1, AP3S1, H1-0, FUT2, EEF1A2, GET3, FLII, TNFRSF10A, PGP, SHMT2, CAPRIN1, EPRS1, LCA5, TG, SLC26A8,
RTRAF, NIPAL3, NPM1, GTF2E2, PRPF38A, PELO, GK2, PCYT1B, POLR3C, MGP, RAPGEF5, MYBPH, GATM, GOLPH3, ACOT13, GRWD1, NIPAL2, RIOX2, MEP1B, DLEC1, TUBA4A, AAMP, TUBA1A, ETF1, HPGDS,
CIAO2B, MSH4, NABP1, LY6G6F, NUDT5, PLPP3, CRYZ, NIPAL1, OPLAH, POLR1D, PKLR, SGK3, SNTG1, FCF1, CHD7, RNPC3, HNRNPA1, SEC16A, RPS20, POLG2, GUK1, NSA2, ISYNA1, MIGA2, PDZD4,
SLC26A7, VBP1, COPS2, LPCAT4, UBE2J2, SKP1, SLC35C1, SDHD, AGXT2, HAVCR2, D2HGDH, PATL1, ARPC2, ALG12, EIF3B, KIF3A, PGA4, SCAI, COX17, AOAH, POU6F2, PRAG1, DNAJB1, TRPV5, SOS1,
HSF1, DDTL, KDELR2, EXOSC7
